Compound: PICOTAMIDE
Species: Homo sapiens
Database: Probes & Drugs

Targets (6):
- L3MBTL1 (L3MBTL histone methyl-lysine binding protein 1): biochemical pActivity 5.2
- BLM (BLM RecQ like helicase): biochemical pActivity 8.55
- CYP1A2 (cytochrome P450 family 1 subfamily A member 2): biochemical pActivity 4.9
- TSHR (thyroid stimulating hormone receptor): biochemical pActivity 4.4
- TBXAS1 (thromboxane A synthase 1): inhibitor; drug target
- CYP3A4 (cytochrome P450 family 3 subfamily A member 4): biochemical pActivity 5.5
